Organism: Arabidopsis thaliana
Source: Gene Ontology annotations
Aspect: cellular component
Evidence codes: IDA direct assay; IPI physical interaction

Genes annotated directly (1):
- AT3G03210 (Pmr5/Cas1p GDSL/SGNH-like acyl-esterase family protein): located in, IDA PMID:25681330; IPI with AT3G03210 PMID:25681330

GO term: Golgi lumen
The volume enclosed by the membranes of any cisterna or subcompartment of the Golgi apparatus, including the cis- and trans-Golgi networks.
Identifier: GO:0005796
Synonyms: Golgi apparatus lumen
Parent terms: is a intracellular organelle lumen; part of Golgi apparatus
